Organism: Homo sapiens
Source: RegNetwork

Targets (1):
GFI1B

Regulator: ANKS3 (ankyrin repeat and sterile alpha motif domain containing 3)
